Organism: Homo sapiens
Source: Enrichr library Pfam InterPro Domains
Set type: genes whose proteins contain a domain or belong to a family
Resource: ftp://ftp.ebi.ac.uk/pub/databases/interpro/

Genes (14):
DAB2IP GAPVD1 IPR001936 IQGAP1 IQGAP2 IQGAP3 NF1 RASA1 RASA2 RASA3 RASAL1 RASAL2 RASAL3 SYNGAP1

Gene set: RasGAP
